Therapeutic Target Database, successful target

Drugs by highest clinical status
Approved: Ibritumomab; Rituximab; Ublituximab; Tositumomab; Obinutuzumab; Ofatumumab; Rituximab; Ocrelizumab; Tisagenlecleucel (immunostimulant); Mosunetuzumab; Epcoritamab; Glofitamab
Phase 3: Ublituximab + umbralisib; MK-8808 (agonist); PF-05280586 (antagonist); SAIT101; Bevacizumab + Rituximab
Phase 2: Iodine-131-tositumomab; Veltuzumab (modulator); ATM AVI (modulator); REGN1979 (inhibitor); AME-133v; DI-Leu16-IL2 (modulator); TRU-015 (antagonist); CAR-T cells targeting CD20 (car-t-cell-therapy); SBI-087 (inhibitor); CD20 CAR T cells (car-t-cell-therapy); MT-3724; Odronextamab; Plamotamab
Phase 1/2: Anti-CD20-CAR-transduced T cells (car-t-cell-therapy); MB-CART20.1 (car-t-cell-therapy); FBT-A05; CART20 (car-t-cell-therapy); CD20-Specific CAR T Cells (car-t-cell-therapy); Anti-CD20-CAR vector-transduced autologous T cells (car-t-cell-therapy); PBCAR20A; 4SCAR19 and 4SCAR20 (car-t-cell-therapy(dual specific)); Anti-CD19 and Anti-CD20 CAR-T Cells (car-t-cell-therapy(dual specific)); Anti-CD20 CAR-T cells (car-t-cell-therapy(dual specific)); CD19 and CD20 CAR-T Cells (car-t-cell-therapy(dual specific)); GEN3013
Phase 1: CD20-CAR-T Cells (car-t-cell-therapy); BM-ca; RG7828 (stimulator); CD20-CART (car-t-cell-therapy(dual specific)); CART-20 cells (car-t-cell-therapy); XmAb13676; RG6035; Anti-CD19 anti-CD20 Bispecific CAR-T (car-t-cell-therapy(dual specific)); CAR-20/19-T Cells (car-t-cell-therapy(dual specific)); CD20Bi aATC (modulator); CD20-CD19 cCAR; KITE-363; IGM-2323; Iboctadekin + rituximab
Clinical trial: Anti-CD19/20-CAR vector-transduced T cells (car-t-cell-therapy(dual specific))
Preclinical: ATA2431
Investigative: 2LM20-4 (modulator); 227Th-rituximab; DXL-625 (modulator); BVX-20-CD20; MEDI-552 (modulator); BLX-301; Anti-CD20 engineered toxin bodies (modulator); Anti-CD-20 mab (inhibitor)

Function: Functions as a store-operated calcium (SOC) channel component promoting calcium influx after activation by the B-cell receptor/BCR. B-lymphocyte-specific membrane protein that plays a role in the regulation of cellular calcium influx necessary for the development, differentiation, and activation of B-lymphocytes.
Class: CD20 calcium channel
Synonyms: Membrane-spanning 4-domains subfamily A member 1; Leu-16; Bp35; B-lymphocyte surface antigen B1; B-lymphocyte antigen CD20
Gene: MS4A1
Target: Leukocyte surface antigen Leu-16 (CD20)
